Organism: Mus musculus
Source: Enrichr library MGI Mammalian Phenotype 2017
Set type: genes associated with a phenotype

Genes (53):
Zic1 Ntrk3 Etv4 Egr2 Atf2 Dst Clcn1 Lpin1 Trpc3 Cacnb4 Dync1h1 Shc1 Dmrt3 KCNE1B Lama4 Agrn Atp8a2 Pla2g6 Mid1 Efnb3 Htt Kcnn2 Adgrg6 Grid2 Psap
Gal3st1 Epha4 Scn8a Cntnap1 Cycs Etv1 Spg7 Atp7a Cdk4 Grm1 Cntn1 Rorb Vamp1 Myo5a L1cam Bdnf Rora Zfp106 Atp2b2 Ldb3 Slc12a6 Park7 Gli2 Gars1 Dnm1
Galc Cacna1a Aga

Gene set: MP:0001524 impaired limb coordination
